SMZ-1
Homo sapiens, Enrichr library DepMap CRISPR GeneDependency CellLines 2023

Set type: genes whose CRISPR knockout reduces the fitness of a cancer cell line
Resource: https://depmap.org/

Genes (491):
AAAS, ABHD15, ACSL4, ADAT3, AK2, AKR7A2, ALAS1, ALDH3B2, AMBRA1, AMY2A, ANAPC13, ANKH, AP1G1, ARHGAP45, ARID2, ARID5A, ARMH3, ASB3, ATG9A, ATMIN, ATP1B3, ATP2B3, ATP5MC2, ATP5MG, ATRX,
ATXN10, ATXN2, ATXN7L3, AURKAIP1, BCAN, BCL9, BCS1L, BMPR1A, BRAP, BRD2, BRICD5, BTAF1, C16orf86, C18ORF21, C1QBP, C6orf136, CAB39, CACNA2D2, CAD, CARNS1, CASC3, CBLL1, CCDC43, CCDC47, CCNC,
CCND2, CCNT1, CD27, CD2BP2, CDC37L1, CDIN1, CDK2AP2, CDK6, CEBPA, CENPO, CENPP, CEP55, CEP85, CERS2, CFAP77, CHD8, CHTF18, CHTF8, CHUK, CIART, CITED2, CITED4, CLK2, CMKLR1, CNOT11,
CNOT9, CNTNAP1, COA7, COQ2, COX10, COX5B, COXFA4, CPNE7, CRX, CSNK2A1, CSTF2, CTBP2, CTC1, CTDNEP1, CUL2, CWC25, CXXC1, CYP4F11, DCAF15, DCPS, DCTN1, DDA1, DENND4A, DHODH, DHX30,
DICER1, DIDO1, DISP2, DLD, DLST, DNAJB6, DNLZ, DPH1, DPH2, DPY30, DROSHA, DTX2, DYRK1A, E2F1, EEF1D, EEFSEC, EFR3A, EIF4E2, ELAVL1, ELF2, ELF4, ELOA, EMC4, EMC6, ENSA,
EPOP, ERAL1, ERCC4, EZH2, FADD, FAF2, FAM162B, FAM168A, FAM171A2, FAM50A, FANCA, FANCD2, FANCE, FANCI, FBLIM1, FBXL6, FGFBP3, FIBP, FLII, FLRT1, FMNL1, FOXO3, FOXO3B, FPGS, FUBP1,
GAGE12H, GAPVD1, GART, GCSH, GET4, GFI1, GFM1, GIMAP1, GIP, GLMN, GLRX3, GLS, GNB2, GOLGA6L6, GOLGA8N, GPAT2, GPR137, GSDMB, H2BC3, H3-3B, H3C2, HADHA, HAP1, HAPLN2, HAPSTR1,
HCCS, HDAC7, HDAC8, HNRNPA1, HNRNPA1L2, HSD17B12, HTRA2, ICE2, IKBKB, IKBKG, IMPDH2, INTS15, IPMK, IPPK, IREB2, IRF4, ITGB4, JMJD6, KCNJ9, KDSR, KIF18B, KMT2D, KRT31, KRT33A, KRT4,
KRT72, KRTAP10-1, KRTAP10-9, KXD1, LAIR1, LAMTOR4, LARP1, LCE1B, LCE3A, LDLR, LEO1, LGALS9, LGALS9B, LLPH, LRRC37A3, LSM12, LST1, MAP2K3, MAPK1IP1L, MARCHF5, MARK4, MATR3, MBNL1, MBTPS2, MCMBP,
MDH2, MED10, MED13L, MED15, MED25, MED7, MEIS3, METTL17, MIEF2, MIOS, MKI67, MMP28, MOGS, MRE11, MRPL17, MRPL18, MRPL19, MRPL23, MRPL47, MRPL50, MRPL51, MRPS17, MRPS25, MRPS27, MRPS30,
MRPS35, MRPS7, MRPS9, MT1A, MTA2, MTCH2, MTHFD1, MUS81, MXRA7, MYBL2, MYPOP, MZF1, NAGLU, NASP, NCOA5, NCOR1, NDE1, NDUFS1, NDUFV1, NFE2L3, NFKB1, NFRKB, NIPBL, NMNAT1, NPHS1,
NSMCE1, NSMCE2, NSMCE4A, NSUN4, NTAN1, NUP188, NUP35, NUTM2A, NXT1, OR10A4, OR4K1, OR7G1, ORC2, OTUB1, OTULIN, OVOL1, OXLD1, PALB2, PARL, PAXIP1, PDPR, PDSS1, PEAR1, PEX14, PFAS,
PGAM5, PI4KB, PIAS1, PICALM, PIGS, PIK3CB, PITPNB, PLEKHG6, PLEKHM1, PNKP, PNPLA8, POLE3, POLQ, POLR1G, POM121, POT1, POU2F1, PPCS, PPHLN1, PPIH, PRCC, PRDM1, PRKACG, PRKRIP1, PRORP,
PRR12, PRR30, PRUNE1, PSG5, PSMF1, PTBP1, PTCD1, PTDSS1, PTGES3, PTMS, PTTG1, RAB21, RAB5C, RAB6A, RAB7A, RABIF, RANBP1, RASA4, RB1CC1, RBM10, RBSN, RCOR2, REEP2, RELA, RELB,
RFFL, RFK, RGP1, RHBDF1, RHOA, RHOF, RNASEH2C, RND1, RNF123, RNF31, RNF7, RPIA, RRAGA, RRAGC, RRP36, RSPH9, SCO1, SCYL1, SDHA, SDHAF1, SDHB, SEPHS2, SEPSECS, SETD1B, SFTA2,
SH3GL1, SHISA5, SINHCAF, SLC14A2, SLC16A1, SLC16A5, SLC20A1, SLC25A10, SLC25A38, SLC25A5, SLC3A2, SLC44A2, SLC6A6, SLC7A1, SLF2, SMS, SNRPA, SP1, SP110, SPAG5, SPNS1, SRRD, SSBP3, STAMBP, STN1,
STX4, STXBP1, STXBP3, SUCLG1, SUPT20H, SUPT7L, SUZ12, SVBP, SWI5, TADA1, TADA2B, TAF6L, TAFAZZIN, TARBP2, TBC1D28, TBL1XR1, TBX1, TBX21, TEN1, TFAP4, TGFBRAP1, THRAP3, TIPARP, TMEM270, TMEM41B,
TMEM50B, TMSB10, TMSB4X, TNPO1, TOR2A, TP63, TPRKB, TRADD, TRIM39, TRIP13, TRMT10C, TRMT6, TRNAU1AP, TROAP, TRUB2, TSEN34, TSLIG3B, TUFT1, TWF1, TWNK, TXN2, TXNRD1, UBALD2, UBAP2L, UBE2O,
UBE2T, UBE2V1, UBE2Z, UBIAD1, UBXN6, UFC1, UMPS, UNC13D, UNC50, UROS, USE1, USP17L13, VMA21, VPS16, VPS53, VPS54, VPS8, WAPL, WBP1L, WDR59, WHAMM, WRN, XRCC2, YEATS2, YJEFN3,
YME1L1, YTHDF2, ZACN, ZBTB7A, ZC3H13, ZC3H3, ZDHHC7, ZFP36L2, ZMYM3, ZNF217, ZNF226, ZNF34, ZNF638, ZNF730, ZNHIT1, ZRANB2
